GOMF_DEATH_RECEPTOR_ACTIVITY
Homo sapiens, MSigDB 2026.2.Hs, GO molecular function

death receptor activity

Exact source: GO:0005035

Members (13):
- EDA2R (ectodysplasin A2 receptor)
- FAS (Fas cell surface death receptor)
- NGFR (nerve growth factor receptor)
- TNFRSF10A (TNF receptor superfamily member 10a)
- TNFRSF10B (TNF receptor superfamily member 10b)
- TNFRSF11A (TNF receptor superfamily member 11a)
- TNFRSF14 (TNF receptor superfamily member 14)
- TNFRSF18 (TNF receptor superfamily member 18)
- TNFRSF19 (TNF receptor superfamily member 19)
- TNFRSF1A (TNF receptor superfamily member 1A)
- TNFRSF1B (TNF receptor superfamily member 1B)
- TNFRSF25 (TNF receptor superfamily member 25)
- TNFRSF4 (TNF receptor superfamily member 4)
